Gene set: calr
Species: Homo sapiens
Database: Harmonizome dataset GeneRIF Biological Term Annotations
Description: calreticulin. Calreticulin is a multifunctional protein that acts as a major Ca(2+)-binding (storage) protein in the lumen of the endoplasmic reticulum. It is also found in the nucleus, suggesting that it may have a role in transcription regulation. Calreticulin binds to the synthetic peptide KLGFFKR, which is almost identical to an amino acid sequence in the DNA-binding domain of the superfamily of nuclear receptors. Calreticulin binds to antibodies in certain sera of systemic lupus and Sjogren patients which contain anti-Ro/SSA antibodies, it is highly conserved among species, and it is located in the endoplasmic and sarcoplasmic reticulum where it may bind calcium. The amino terminus of calreticulin interacts with the DNA-binding domain of the glucocorticoid receptor and prevents the receptor from binding to its specific glucocorticoid response element. Calreticulin can inhibit the binding of androgen receptor to its hormone-responsive DNA element and can inhibit androgen receptor and retinoic acid receptor transcriptional activities in vivo, as well as retinoic acid-induced neuronal differentiation. Thus, calreticulin can act as an important modulator of the regulation of gene transcription by nuclear hormone receptors. Systemic lupus erythematosus is associated with increased autoantibody titers against calreticulin but calreticulin is not a Ro/SS-A antigen. Earlier papers referred to calreticulin as an Ro/SS-A antigen but this was later disproven. Increased autoantibody titer against human calreticulin is found in infants with complete congenital heart block of both the IgG and IgM classes. [provided by RefSeq, Jul 2008] (NCBI Entrez Gene Database, 811)
Set type: biological term
Association: gene-biological term associations from literature-supported statements describing functions of genes
Measurement: association by literature curation

Genes (7):
ASXL1 CALR INSR JAK2 MPL SRSF2 U2AF1
